Signature: Breast_Creighton08_952genes
Species: Homo sapiens
Database: GeneSigDB
Description: Supplementary Data File 2
Tissue: Breast
Study organism: Human
Platform: affy_U133A_2
Source paper: PMID 18757322, TableS21

Genes (131):
LOXL1, HMGCR, PNN, WDR1, EGR3, SPHK1, PPIF, NOL10, HARS1, MALL, ZNF473, VCL, CSRP1, VDR, SLC25A44, OLFM1, ACTG2, NXT1, SLC16A1, BYSL, NLE1, CYP51A1, MSX1, SLC5A6, FUBP1,
PTP4A3, NAA10, PLAUR, IDI1, WDR46, RPP40, TRIM14, RRP9, LRP8, MGLL, CCND3, C6orf62, SRF, KDELR3, GMNN, MRTO4, RRS1, FHL2, DLST, MTRR, MRPS12, CTPS1, SRSF7, SLC25A22, NIP7,
ETV5, TIMM8A, FSCN1, HOMER3, LETM1, TUBB6, CSE1L, WDR4, DKC1, MCM6, MRPS17, EXOSC2, NOP16, HMGCS1, RCE1, MICALL1, PUM3, EIF2B3, ISG20L2, AK2, TMEM97, TCERG1, DBN1, PES1, EGR2,
RBM25, NOLC1, DDX21, SLC19A1, ABCF2, ORMDL2, ACTA2, MSMO1, GART, NOP2, PHLDA2, TSEN2, NOP56, HMOX2, HSPH1, CCDC85B, JMJD6, FLAD1, CIAPIN1, NOC3L, ADAP2, SLC4A7, CDC14B, CCNE2, ADAP1,
HNRNPD, PPAN, TNFRSF21, B4GALT2, PDCD5, PMM2, CHPF2, FARSA, ZNF593, METTL1, AMD1, PEA15, AIMP2, TIMM17A, PCYT2, ABCE1, NOL6, TIMM10B, PUS1, GPC1, TPM1, PTRH2, BRIX1, PDCD11, MYBBP1A,
RRP1B, E2F6, IL2RB, NQO2, LHX2, SRRD
